GO term: negative regulation of double-strand break repair via homologous recombination
Species: Danio rerio
Database: Gene Ontology annotations
Description: Any process that stops, prevents, or reduces the frequency, rate or extent of double-strand break repair via homologous recombination.
Identifier: GO:2000042
Synonyms: negative regulation of HDR; negative regulation of homologous recombinational repair; negative regulation of homology-directed repair; negative regulation of HRR; negative regulation of Rad51-dependent recombinational repair; negative regulation of Rhp51-dependent recombinational repair
Parent terms: is a regulation of double-strand break repair via homologous recombination; is a negative regulation of DNA recombination; is a negative regulation of double-strand break repair
Regulates: negatively regulates double-strand break repair via homologous recombination
Aspect: biological process
Evidence codes: IBA biological aspect of ancestor; IEA electronic annotation; ISS sequence or structural similarity

Genes annotated directly (7):
- polq (polymerase (DNA directed), theta): involved in, IEA
- helb (DNA helicase B): involved in, IBA; IEA
- cgasa (cyclic GMP-AMP synthase a): involved in, IBA
- firrm (fignl1 interacting regulator of recombination and mitosis): involved in, ISS
- tp53bp1 (tumor protein p53 binding protein, 1): involved in, IEA
- parpbp (PARP1 binding protein): involved in, IEA; ISS; IBA
- klhl15 (kelch like family member 15): involved in, ISS; IBA
